Set: PMC2612083__F1
Species: Homo sapiens
Database: Harmonizome dataset PFOCR Pathway Figure Associations 2023
Description: Cascading effects of stressors and inflammatory immune system activation: implications for major depressive disorder (Pathway Figure Optical Character Recognition, )
Study: PMC2612083
Link: https://pfocr.wikipathways.org/figures/PMC2612083__F1.html
Set type: pathway

Genes (7):
AVP BDNF CORT CRH GRP NMB TNF
